# non-syndromic X-linked intellectual disability 96

Organism: Homo sapiens
Source: Rat Genome Database disease ontology annotations
Evidence codes: IAGP association of genotype and phenotype

A non-syndromic X-linked intellectual disability characterized by mild to moderate intellectual disability that has material basis in hemizygous mutation in SYP on chromosome Xp11.23.

Genes annotated directly (1):
- SYP (synaptophysin): IAGP from ClinVar; IAGP from OMIM; IAGP from ClinVar PMID:25741868

Identifier: DOID:0112035
Synonyms: INTELLECTUAL DISABILITY, X-LINKED 96; MRX96; XLID96; X-linked intellectual developmental disorder 96; X-linked mental retardation 96
Parent terms: is a non-syndromic X-linked intellectual disability; is a X-linked recessive disease
